Disease: spinocerebellar ataxia 7
Species: Homo sapiens
Database: GenCC gene-disease validity submissions
Identifier: MONDO:0016163

Genes (1):
- ATXN7 (ataxin 7): strong (autosomal dominant, Labcorp Genetics (formerly Invitae)) PMID:9288099; definitive (autosomal dominant, G2P) PMID:7477379 PMID:8908515
